Organism: Homo sapiens
Source: ChEA3 tissue library, adipose
Content: genes co-expressed with the factor in samples of this tissue

Co-expressed genes (300):
FASTKD3, ZNF416, AASDHPPT, THAP1, JKAMP, RPE, THAP9, COIL, ZNF879, FASTKD2, RMDN2, ZNF155, RANBP6, MMADHC, ARL6, RLIG1, PPP4R2, TMEM167A, ELMOD2, DCPH1, C10orf88, SLC30A9, MRPL35, DHX29, RARS2,
EIF2S1, THUMPD3, CMTR2, MIS12, BTBD1, DDX20, VEZT, DCLRE1A, TMCO1, VPS37A, MICU2, ABRAXAS2, YAE1, ZNF614, MSANTD4, ZNF271P, MTFR1, TIPRL, TRIM23, RAMAC, ZNF184, PCGF6, MRPS9, RBBP9, SLC30A6,
C2orf69, ZNF582, RDH14, POLR2B, LZIC, MRPL50, ZBED8L, ACTR6, ITFG1, CCDC126, CCDC43, COPS4, KIAA1586, ZNF565, IMPA1, PUS3, RBM18, ORC3, TFAM, ABHD10, OSGEPL1, ZNF230, DHX32, ATAD1, ZNF181,
ZNF627, METTL18, COMMD8, DNAJC28, TWF1, BET1, ZBTB6, CUL2, SDAD1P1, FBXO28, NARS2, GSKIP, GET1, VTA1, ZNF17, NKAPD1, PFDN4, GLO1, USO1, TBK1, ZNF770, ARMCX5, CDC40, CAAP1, ZNF597,
TRMT10C, RWDD4, AASDH, LAMTOR3, TRMT11, ZNF146, ERCC8, RMND1, FAM114A2, ZW10, COX16, CNIH1, NDUFAF7, FPGT, MRPS18C, YME1L1, GTF2E1, PEX12, SRP19, LYRM2, AK6, ZNF420, PSMA4, SMIM13, AP1AR,
GNPAT, TOMM70, ZCCHC10, ABCB10, TEFM, MKRN2, NUP54, GIN1, MRPS35, SPTLC1, TMA16, ERGIC2, ZUP1, ARL1, CUL5, PLRG1, EIF2A, TSNAX, ZNF260, LYPLA1, PHAX, IFT70A, ATP6V1D, ZNF45, TMED10,
NKIRAS1, WDCP, PSMC6, URI1, IFTAP, PSMA1, SHLD3, LRRC40, PNPLA8, MTERF3, GTF2F2, NCBP2, ASNSD1, TMEM117, MRPL1, ZNF354A, XRCC4, GRSF1, TRMT10A, MED7, KBTBD6, MAGT1, ABCD3, ACTR10, RPRD1A,
ECI2, ZC3H15, BCAS2, ZNF468, MCTS1, RSL24D1, MAGOHB, MRPS31, FASTKD1, DESI2, TIMM17A, SFR1, SPRTN, SLC25A46, PPP2R3C, ENOPH1, DAP3, CEP20, RNF170, SARNP, IBTK, CEBPZ, ASF1A, MYNN, ZNF112,
GUF1, KLHL20, ZNF256, C8orf76, TCAIM, HSF2, ZSCAN32, ADO, NSUN3, WARS2, ARMC1, PGBD1, GTPBP8, PALB2, LRIF1, RARS1, UFM1, SLC35A5, ZNF304, CISD2, CPSF3, ZNF649, LSM1, SCFD1, TMED7,
ZNF616, MBLAC2, NAT1, DERA, C1D, TRIAP1, ZBED8, AZI2, ZNF180, ANKRD13C, TRMT1L, SMARCAD1, TMED2, IFT57, PIGK, TIMCC, RBM45, MIER3, ASB7, QRSL1, CGRRF1, ZNF607, ZNF214, ZMPSTE24, GPR180,
OCIAD1, RRN3, UBA3, RPF2, LNP1, ZNF195, ETAA1, PSMC2, RPAP3, PSMD10, HSDL1, CHCHD7, CDK7, FAM218A, POLR3F, CISD1, OMA1, ATP6V1C1, RAB3GAP1, TIMM9, ZNF12, LDAH, WDR5B, GSTA4, DENR,
SCOC, ZNF443, PDIK1L, IER3IP1, SSBP1, BZW1, OLA1, PEX2, MTRF1L, NUFIP1, ZNF287, SMU1, PRELID3B, OTUD6B, ATMIN, TMED5, TRAPPC13, CHMP5, TBCE, STYX, NUP37, MTRES1, CCT8, BBS4, UPRT

Transcription factor: ZNF613 (zinc finger protein 613)
